# TFs Regulate miRNAs related to cardiac hypertrophy(Homo sapiens)

Organism: Homo sapiens
Source: Harmonizome dataset WikiPathways Pathways
Set type: pathway

Genes (15):
- AKT1 (AKT serine/threonine kinase 1)
- AKT2 (AKT serine/threonine kinase 2)
- MIR1-1 (microRNA 1-1)
- MIR1-2 (microRNA 1-2)
- MIR125B1 (microRNA 125b-1)
- MIR125B2 (microRNA 125b-2)
- MIR133B (microRNA 133b)
- MIR21 (microRNA 21)
- MIR29A (microRNA 29a)
- MYEF2 (myelin expression factor 2)
- NFKB1 (nuclear factor kappa B subunit 1)
- PPP3R1 (protein phosphatase 3 regulatory subunit B, alpha)
- RASGRF1 (Ras protein specific guanine nucleotide releasing factor 1)
- STAT3 (signal transducer and activator of transcription 3)
- TGFB1 (transforming growth factor beta 1)

Link: http://www.wikipathways.org/instance/WP1559_r84698
